Organism: Homo sapiens
Source: miEAA, NPInter precursor

microRNAs (2):
hsa-mir-1260b, hsa-mir-30c-1

microRNA set: FAM134B
